# UDP-alpha-D-glucose metabolic process

Organism: Gallus gallus
Source: Gene Ontology annotations
Aspect: biological process
Evidence codes: IBA biological aspect of ancestor; IEA electronic annotation; ISS sequence or structural similarity

The chemical reactions and pathways involving UDP-alpha-D-glucose, a substance composed of alpha-D-glucose in glycosidic linkage with uridine diphosphate.

Genes annotated directly (3):
- ENTPD5 (ectonucleoside triphosphate diphosphohydrolase 5): acts upstream of positive effect, ISS
- GALT (galactose-1-phosphate uridylyltransferase): involved in, IEA
- UGP2 (UDP-glucose pyrophosphorylase 2): involved in, IEA; IBA

Further genes annotated to more specific terms (2):
- UGGT2 (UDP-glucose glycoprotein glucosyltransferase 2)
- UGGT1 (UDP-glucose glycoprotein glucosyltransferase 1)

Identifier: GO:0006011
Synonyms: UDP-glucose metabolism
Parent terms: is a nucleotide-sugar metabolic process
Child terms with annotated genes: UDP-glucosylation (2)
